# sost

Organism: Homo sapiens
Source: Harmonizome dataset GeneRIF Biological Term Annotations
Set type: biological term
Association: gene-biological term associations from literature-supported statements describing functions of genes
Measurement: association by literature curation

sclerostin. Sclerostin is a secreted glycoprotein with a C-terminal cysteine knot-like (CTCK) domain and sequence similarity to the DAN (differential screening-selected gene aberrative in neuroblastoma) family of bone morphogenetic protein (BMP) antagonists. Loss-of-function mutations in this gene are associated with an autosomal-recessive disorder, sclerosteosis, which causes progressive bone overgrowth. A deletion downstream of this gene, which causes reduced sclerostin expression, is associated with a milder form of the disorder called van Buchem disease. [provided by RefSeq, Jul 2008] (NCBI Entrez Gene Database, 50964)

Genes (14):
BMP2, BMP6, DKK1, ESR1, ESR2, KREMEN1, LRP5, LRP6, NOG, PTGER4, PTH, RUNX2, SIRT1, SOST
